Organism: Macaca mulatta
Source: Gene Ontology annotations
Aspect: molecular function
Evidence codes: IBA biological aspect of ancestor

Genes annotated directly (1):
- BNIP3 (BCL2 interacting protein 3): enables, IBA

GO term: mitochondrion autophagosome adaptor activity
The binding activity of a molecule that brings together a mitochondrial membrane and an autophagosome membrane during mitophagy.
Identifier: GO:0140580
Synonyms: mitophagy receptor
Parent terms: is a autophagosome-membrane adaptor activity
